Organism: Homo sapiens
Source: Rat Genome Database disease ontology annotations
Evidence codes: EXP inferred from experiment; IAGP association of genotype and phenotype

Genes annotated directly (4):
- COA5 (cytochrome c oxidase assembly factor 5): EXP from CTD
- COA6 (cytochrome c oxidase assembly factor 6): EXP from CTD
- COX15 (cytochrome c oxidase assembly factor COX15): EXP from CTD
- SCO2 (synthesis of cytochrome C oxidase 2): EXP from CTD PMID:20864674; IAGP from ClinVar; IAGP from OMIM

Disease: mitochondrial complex IV deficiency nuclear type 2
A COX deficiency, infantile mitochondrial myopathy that has material basis in compound heterozygous mutation in the SCO2 gene on chromosome 22q13.
Identifier: DOID:0080357
Synonyms: CEMCOX1; fatal infantile cardioencephalomyopathy due to cytochrome c oxidase deficiency 1; fatal infantile cytochrome c oxidase deficiency with cardioencephalomyopathy; MC4DN2
Parent terms: is a COX deficiency, infantile mitochondrial myopathy; is a autosomal recessive disease
